# GO0072669 trna splicing ligase complex

Organism: Homo sapiens
Source: miEAA, miRWalk GO mature

microRNAs (10):
hsa-miR-1260a, hsa-miR-149-5p, hsa-miR-155-5p, hsa-miR-192-5p, hsa-miR-26b-5p, hsa-miR-331-3p, hsa-miR-342-5p, hsa-miR-423-3p, hsa-miR-484, hsa-miR-92a-3p
